EN2 (Homo sapiens): relations recorded in curated interaction databases

EN2 interacts with BPTF (IntAct) [PMID 14609955]; EWSR1 (BioGRID) [PMID 24999758]; FOXA2 (BioGRID/HPRD) [PMID 12642491]; MKRN2 (BioGRID) [PMID 32460013]; NDOR1 (BioGRID) [PMID 33961781]; SMARCA1 (IntAct) [PMID 14609955]; TLE1 (BioGRID) [PMID 33961781]; TNIP2 (BioGRID) [PMID 27609421].